Organism: Escherichia coli K-12 MG1655
Source: iModulonDB, dataset precise815
Method: independent component analysis of an RNA expression compendium
Expression variance explained: 0.11%

Member genes:
- ybhR (b0792): putative ABC exporter membrane subunit YbhR [Defense mechanisms]
- ybhS (b0793): putative ABC exporter membrane subunit YbhS [Defense mechanisms]
- ybhF (b0794): putative ABC exporter ATP binding subunit [Defense mechanisms]
- ybhG (b0795): HlyD_D23 family protein YbhG [Cell wall/membrane/envelope biogenesis]
- cecR (b0796): DNA-binding transcriptional dual regulator CecR [Transcription]

iModulon: CecR iModulon
Regulator: CecR
Category: Membrane Homeostasis
Overlap with the known regulon: precision 100%, recall 100%
